Organism: Homo sapiens
Source: Harmonizome dataset GAD Gene-Disease Associations
Set type: disease
Association: gene-disease associations curated from genetic association studies
Measurement: genetic association by data aggregation from genome-wide association and other genetic association studies

Genes (11):
- HPSE (heparanase)
- HLA-DQB1 (major histocompatibility complex, class II, DQ beta 1)
- GSTT1 (glutathione S-transferase theta 1)
- HLA-A (major histocompatibility complex, class I, A)
- HLA-DPB1 (major histocompatibility complex, class II, DP beta 1)
- ICOS (inducible T cell costimulator)
- CTLA4 (cytotoxic T-lymphocyte associated protein 4)
- GSTM1 (glutathione S-transferase mu 1)
- HLA-DRB1 (major histocompatibility complex, class II, DR beta 1)
- HLA-C (major histocompatibility complex, class I, C)
- HLA-B (major histocompatibility complex, class I, B)

Set: graft vs host disease; recurrence
disease cluster belonging to disease group unknown (Genetic Association Database)
